Organism: Rattus norvegicus
Source: Rat Genome Database disease ontology annotations
Evidence codes: ISO sequence orthology

Genes annotated directly (1):
- Mmadhc (metabolism of cobalamin associated D): ISO from OMIM; ISO from ClinVar PMID:25741868

Disease: methylmalonic acidemia cblD type
Identifier: DOID:9009058
Synonyms: MACD; Methylmalonic aciduria, cblD type; Methylmalonic aciduria, cblD type, variant 2
Parent terms: is a methylmalonic acidemia
